Set: interleukin-1 receptor binding
Species: Homo sapiens
Database: Harmonizome dataset GO Molecular Function Annotations 2025
Description: Interacting selectively and non-covalently with the interleukin-1 receptor. (Gene Ontology, GO_0005149)
Link: http://amigo.geneontology.org/amigo/term/GO:0005149
Set type: molecular function
Association: gene-molecular function associations from curated gene annotations
Measurement: association by literature curation

Genes (9):
IL36A TLR9 TLR5 IL36B ERAP1 IL1RN IL1B IL37 TRIP6
